Organism: Rattus norvegicus
Source: Alliance of Genome Resources disease annotations
Evidence codes: IEA electronic annotation

Associated genes (16):
- Tuba3a (tubulin, alpha 3A): implicated via orthology, IEA based on TUBA3D (Hsa)
- Il1b (interleukin 1 beta): implicated via orthology, IEA based on IL1B (Hsa)
- Vsx1 (visual system homeobox 1): implicated via orthology, IEA based on VSX1 (Hsa), Vsx1 (Mmu)
- Bdnf (brain-derived neurotrophic factor): marker via orthology, IEA based on BDNF (Hsa)
- Flg (filaggrin): implicated via orthology, IEA based on FLG (Hsa)
- Mmp2 (matrix metallopeptidase 2): marker via orthology, IEA based on MMP2 (Hsa)
- Tuba3b (tubulin, alpha 3B): implicated via orthology, IEA based on TUBA3D (Hsa)
- Cntf (ciliary neurotrophic factor): marker via orthology, IEA based on CNTF (Hsa)
- Bmp4 (bone morphogenetic protein 4): marker via orthology, IEA based on BMP4 (Hsa)
- Fga (fibrinogen alpha chain): marker via orthology, IEA based on FGA (Hsa)
- Pon1 (paraoxonase 1): marker via orthology, IEA based on PON1 (Hsa)
- Hgf (hepatocyte growth factor): implicated via orthology, IEA based on HGF (Hsa)
- Il1rn (interleukin 1 receptor antagonist): implicated via orthology, IEA based on IL1RN (Hsa)
- Kera (keratocan): marker via orthology, IEA based on KERA (Hsa)
- Il1a (interleukin 1 alpha): implicated via orthology, IEA based on IL1A (Hsa)
- Ppip5k2 (diphosphoinositol pentakisphosphate kinase 2): implicated via orthology, IEA based on Ppip5k2 (Mmu)

Disease: keratoconus
A corneal disease characterized by structural changes within the cornea causing it to thin and change, leading to a protruding conical shape.
Identifier: DOID:10126
Synonyms: conical cornea
Parent terms: is a corneal disease
